Organism: Homo sapiens
Source: Harmonizome dataset DisGeNET Gene-Disease Associations
Set type: disease
Association: gene-disease associations curated from genetic association studies
Measurement: genetic association by data aggregation from genome-wide association and other genetic association studies

Genes (27):
ATN1, BICD2, BLTP1, CHST11, CNTN1, COG7, CTU2, EBP, EVC, EVC2, FLNA, MAGEL2, MECOM, MOGS, MYBPC1, MYH3, NALCN, NEK9, PI4KA, RAD51C, RLIM, SAMD9, SETBP1, TMEM94, TNNI2,
TNNT3, TPM2

Set: Overlapping Fingers
A finger resting on the dorsal surface of an adjacent digit when the hand is at rest. (Human Phenotype Ontology, HP_0010557)
Link: https://www.disgenet.org/browser/0/1/0/C1446712
